Therapeutic Target Database, successful target

Drugs by highest clinical status
Approved: ISIS 1570
Phase 3: Alicaforsen
Terminated: INXC-ICAM1
Investigative: ISIS 11159; ISIS 3224; ISIS 1931; PIPERROLEIN B (inhibitor); ISIS 2974; Dehydropipernonaline (inhibitor); ISIS 3067; ISIS 11665; PIPERNONALINE (inhibitor); ISIS 11158; Pellitorin (inhibitor); A-286982 (inhibitor)

Function: During leukocyte trans-endothelial migration, ICAM1 engagement promotes the assembly of endothelial apical cups through ARHGEF26/SGEF and RHOG activation. ICAM proteins are ligands for the leukocyte adhesion protein LFA-1 (integrin alpha-L/beta-2).
Class: mRNA target
Synonyms: Major group rhinovirus receptor (mRNA); Intercellular adhesion molecule 1 (mRNA); ICAM-1 (mRNA); CD54 (mRNA)
Gene: ICAM1
Target: ICAM1 messenger RNA (ICAM1 mRNA)
